GO term: positive regulation of DNA-templated transcription
Species: Escherichia coli K-12
Database: Gene Ontology annotations
Description: Any process that activates or increases the frequency, rate or extent of cellular DNA-templated transcription.
Identifier: GO:0045893
Synonyms: positive regulation of cellular transcription, DNA-dependent; positive regulation of transcription, DNA-dependent; positive regulation of transcription, DNA-templated; up regulation of transcription, DNA-dependent; up-regulation of transcription, DNA-dependent; upregulation of transcription, DNA-dependent
Parent terms: is a regulation of DNA-templated transcription; is a positive regulation of RNA biosynthetic process
Regulates: positively regulates DNA-templated transcription
Child terms with annotated genes: positive regulation of transcription by RNA polymerase II (1); positive regulation of termination of DNA-templated transcription (10); positive regulation of DNA-templated transcription initiation (13)
Aspect: biological process
Evidence codes: EXP inferred from experiment; IBA biological aspect of ancestor; IDA direct assay; IEA electronic annotation; IEP expression pattern; IMP mutant phenotype; ISS sequence or structural similarity

Genes annotated directly (66):
- aaeR (DNA-binding transcriptional activator AaeR): acts upstream of or within, IMP PMID:15489430
- ada (DNA-binding transcriptional dual regulator/DNA repair protein Ada): involved in, IDA PMID:7937881
- adiY (DNA-binding transcriptional activator AdiY): acts upstream of or within, IDA PMID:8704970; ISS PMID:8704970
- allS (DNA-binding transcriptional activator AllS): acts upstream of or within, IDA PMID:12460564; IMP PMID:12460564
- alpA (DNA-binding transcriptional activator AlpA): acts upstream of or within, IMP PMID:7511582
- appY (DNA-binding transcriptional activator AppY): acts upstream of or within, IMP PMID:15225322; IDA PMID:8626281; IDA PMID:9079897
- arcA (DNA-binding transcriptional dual regulator ArcA): acts upstream of or within, IDA PMID:14711822; IDA PMID:2964639; ISS PMID:2984198
- argP (DNA-binding transcriptional dual regulator ArgP): acts upstream of or within, IDA PMID:10600368; ISS PMID:2034653
- asnC (DNA-binding transcriptional dual regulator AsnC): acts upstream of or within, IDA PMID:2864330; ISS PMID:2864330
- atoC (DNA-binding transcriptional activator/ornithine decarboxylase inhibitor AtoC): acts upstream of or within, IDA PMID:2883171; ISS PMID:8346225 | involved in, IBA
- bglJ (DNA-binding transcriptional regulator BglJ): involved in, IDA PMID:20952573; IDA PMID:8725214
- cadC (DNA-binding transcriptional activator CadC): acts upstream of or within, IMP PMID:1370290
- cdaR (DNA-binding transcriptional activator CdaR): involved in, IMP PMID:10762278; IBA
- cpxR (DNA-binding transcriptional dual regulator CpxR): acts upstream of or within, IDA PMID:15686558; IDA PMID:16077119; IDA PMID:7883164; IDA PMID:9159398 | involved in, IDA PMID:15743952
- creB (DNA-binding transcriptional regulator CreB): acts upstream of or within, IMP PMID:18375564 | involved in, IEA
- crp (DNA-binding transcriptional dual regulator CRP): acts upstream of or within, IDA PMID:15520470 | involved in, EXP PMID:15150239; IEA
- cspA (cold shock protein CspA): acts upstream of or within, IDA PMID:1961761
- cueR (DNA-binding transcriptional dual regulator CueR): acts upstream of or within, IMP PMID:11136469 | involved in, IEA; IBA
- dcuR (DNA-binding transcriptional activator DcuR): acts upstream of or within, IMP PMID:9765574
- dmlR (DNA-binding transcriptional regulator DmlR): involved in, IMP PMID:20233924; IEA
- feaR (DNA-binding transcriptional activator FeaR): acts upstream of or within, IDA PMID:8631685
- flhC (DNA-binding transcriptional dual regulator FlhC): involved in, IDA PMID:7961507; IEA
- flhD (DNA-binding transcriptional dual regulator FlhD): involved in, IDA PMID:7961507; IEA
- fnr (DNA-binding transcriptional dual regulator FNR): involved in, EXP PMID:16199562; IDA PMID:16199562; EXP PMID:18227264; IDA PMID:9696769
- ftsK (cell division DNA translocase FtsK): acts upstream of or within, IMP PMID:9294448
- fur (DNA-binding transcriptional dual regulator Fur): involved in, IDA PMID:20015147; IEP PMID:20015147
- gadX (DNA-binding transcriptional dual regulator GadX): acts upstream of or within, IMP PMID:11976288
- glrR (DNA-binding transcriptional activator GlrR): acts upstream of or within, IMP PMID:19843219 | involved in, IBA
- gntR (DNA-binding transcriptional repressor GntR): acts upstream of or within, IDA PMID:14593252
- hcaR (DNA-binding transcriptional dual regulator HcaR): acts upstream of or within, IDA PMID:11200225
- hprR (DNA-binding transcriptional dual regulator HprR): acts upstream of or within, IDA PMID:25568260; IEP PMID:25568260
- insH5 (IS5 transposase and trans-activator): acts upstream of or within, IMP PMID:1311089
- lrhA (DNA-binding transcriptional dual regulator LrhA): acts upstream of or within, IEP PMID:12123461
- marA (DNA-binding transcriptional dual regulator MarA): acts upstream of or within, IDA PMID:8522515
- modE (DNA-binding transcriptional dual regulator ModE): involved in, IDA PMID:9044285
- nac (DNA-binding transcriptional dual regulator Nac): acts upstream of or within, IDA PMID:11121068; IDA PMID:9495755
- nfeR (DNA-binding transcriptional repressor NfeR): acts upstream of or within, IDA PMID:24982304; IEP PMID:24982304
- norR (DNA-binding transcriptional dual regulator NorR): involved in, IBA; IEA
- ogrK (prophage P2 late control protein OgrK): acts upstream of or within, EXP PMID:1597424
- ompR (DNA-binding transcriptional dual regulator OmpR): acts upstream of or within, IDA PMID:2558046 | involved in, IEA
- pdeL (DNA-binding transcriptional regulator/c-di-GMP phosphodiesterase PdeL): acts upstream of or within, IMP PMID:26553851
- pdhR (DNA-binding transcriptional dual regulator PdhR): acts upstream of or within, IDA PMID:7783622; IDA PMID:8057842; IDA PMID:8262214; ISS PMID:2060763
- phoP (DNA-binding transcriptional dual regulator PhoP): involved in, EXP PMID:12813061
- prpR (DNA-binding transcriptional dual regulator PrpR): acts upstream of or within, IDA PMID:15805526 | involved in, IBA
- pspF (DNA-binding transcriptional dual regulator PspF): acts upstream of or within, IDA PMID:15485810; IEP PMID:15485810 | involved in, IBA
- rapA (RNA polymerase-binding ATPase and RNAP recycling factor): acts upstream of or within, IDA PMID:11751638
- rbsR (DNA-binding transcriptional dual regulator RbsR): acts upstream of or within, IEP PMID:23651393
- rcdA (DNA binding transcriptional dual regulator RcdA): acts upstream of or within, IMP PMID:23233451
- rclR (DNA-binding transcriptional activator RclR): acts upstream of or within, IEP PMID:24078635
- rcsA (DNA-binding transcriptional activator RcsA): involved in, IDA PMID:10702265
- rcsB (DNA-binding transcriptional activator RcsB): acts upstream of or within, IMP PMID:3888955 | involved in, IDA PMID:10702265; IDA PMID:11566985; IDA PMID:20952573
- rpoN (RNA polymerase sigma factor RpoN): involved in, IDA PMID:2867543
- rseP (intramembrane zinc metalloprotease RseP): acts upstream of or within, IDA PMID:12183368
- rtcR (DNA-binding transcriptional activator RtcR): acts upstream of or within, IDA PMID:9738023 | involved in, IBA
- rutR (DNA-binding transcriptional regulator RutR): acts upstream of or within, IDA PMID:17919280; IDA PMID:18515344 | involved in, IDA PMID:17919280
- sgrR (DNA-binding transcriptional dual regulator SgrR): acts upstream of or within, IMP PMID:15522088 | involved in, IEA
- slyA (DNA-binding transcriptional dual regulator SlyA): involved in, IDA PMID:17892462; IEA
- sspA (stringent starvation protein A): acts upstream of or within, IDA PMID:12791143
- sutR (DNA-binding transcriptional dual regulator SutR): acts upstream of or within, IDA PMID:25406449; IEP PMID:25406449
- tdcA (DNA-binding transcriptional activator TdcA): acts upstream of or within, IMP PMID:8413189
- tdcR (DNA-binding transcriptional activator TdcR): acts upstream of or within, IDA PMID:2573820
- ttdR (DNA-binding transcriptional activator Dan): involved in, IDA PMID:16804186; IMP PMID:16804186; IDA PMID:19661178; IEA
- xapR (DNA-binding transcriptional activator XapR): acts upstream of or within, IDA PMID:7559336; ISS PMID:2201776
- ydeO (DNA-binding transcriptional dual regulator YdeO): acts upstream of or within, IDA PMID:25375160
- yqhC (DNA-binding transcriptional activator YqhC): acts upstream of or within, IMP PMID:20543070
- zntR (DNA-binding transcriptional activator ZntR): acts upstream of or within, IDA PMID:10048032; ISS PMID:8063098 | involved in, IBA

Genes annotated directly: involved in, IEA (18):
iraM, rpoH, leuO, ybeF, bglG, rhaS, citR, rcdB, kdpE, yidZ, iraP, baeR, malT, lrp, iraD, sdiA, rhaR, fis

Genes annotated directly: involved in, IBA (11):
- dhaR (DNA-binding transcriptional dual regulator DhaR)
- fhlA (DNA-binding transcriptional activator FhlA)
- glnG (DNA-binding transcriptional dual regulator NtrC)
- hupA (DNA-binding protein HU-alpha)
- hupB (DNA-binding protein HU-beta)
- hyfR (DNA-binding transcriptional activator HyfR)
- ihfA (integration host factor subunit alpha)
- ihfB (integration host factor subunit beta)
- tyrR (DNA-binding transcriptional dual regulator TyrR)
- ygeV (putative sigma(54)-dependent transcriptional regulator YgeV)
- zraR (DNA-binding transcriptional activator ZraR)

Complexes and other annotated entities (5):
- bglJ-rcsB DNA-binding transcription factor complex: involved in, IDA PMID:20952573
- FlhDC transcription factor complex: involved in, IDA PMID:7961507
- modE transcription regulation complex: involved in, IDA PMID:9044285
- rcsAB DNA-binding transcription factor complex: involved in, IDA PMID:10702265
- rcsB DNA-binding transcription factor homodimer: involved in, IDA PMID:11566985

Further genes annotated to more specific terms (18):
- csgD (DNA-binding transcriptional dual regulator CsgD)
- nhaR (DNA-binding transcriptional activator NhaR)
- pyrL (pyrBI operon leader peptide)
- cecR (DNA-binding transcriptional dual regulator CecR)
- ilvL (ilvXGMEDA operon leader peptide)
- srmB (ATP-dependent RNA helicase SrmB)
- rplD (50S ribosomal subunit protein L4)
- speFL (leader peptide SpeFL)
- rhoL (rho operon leader peptide)
- argR (DNA-binding transcriptional dual regulator ArgR)
- tnaC (tnaAB operon leader peptide)
- thrL (thr operon leader peptide)
- lldR (DNA-binding transcriptional dual regulator LldR)
- mntR (DNA-binding transcriptional dual regulator MntR)
- decR (DNA-binding transcriptional activator DecR)
- cnu (H-NS- and StpA-binding protein)
- yhaJ (DNA-binding transcriptional activator YhaJ)
- mgtL (leader peptide MgtL)
